Set: GOBP_LEUKOTRIENE_METABOLIC_PROCESS
Species: Homo sapiens
Database: MSigDB 2026.2.Hs, GO biological process
Description: leukotriene metabolic process
Exact source: GO:0006691

Members (34):
ABCC1, ABCC10, ALOX12, ALOX5, ALOX5AP, CAMP, CPA1, CYP4A11, CYP4F12, CYP4F2, CYP4F3, DPEP1, DPEP2, DPEP3, GGT1, GGT2P, GGT3P, GGT5, GGT6, GGT7, GGTA1, GGTLC1, GGTLC2, GGTLC3, LTA4H,
LTC4S, MAPKAPK2, MGST2, MGST3, PLA2G1B, PLA2G4A, PLA2G5, PRG3, PTGR1
